cargo adaptor activity
Saccharomyces cerevisiae S288C, Gene Ontology annotations

Binding directly to the structural scaffolding elements of a vesicle coat (such as clathrin or COPII), and bridging the membrane, cargo receptor, and membrane deformation machinery.

Identifier: GO:0140312
Parent terms: is a protein-macromolecule adaptor activity
Child terms with annotated genes: clathrin-cargo adaptor activity (7)
Aspect: molecular function
Evidence codes: IBA biological aspect of ancestor; IMP mutant phenotype; IPI physical interaction

Genes annotated directly (6):
- COG3 (Golgi transport complex subunit COG3): enables, IMP PMID:15229219; IBA
- SLA1 (cytoskeletal protein-binding protein SLA1): enables, IMP PMID:11940605; IMP PMID:17065552; IMP PMID:17363896
- VPS29 (retromer subunit VPS29): contributes to, IMP PMID:9700157; IPI with VPS35 (has input VPS35) PMID:9700157; IBA
- VPS35 (retromer subunit VPS35): contributes to, IMP PMID:9700157; IPI with VPS29 (has input VPS29) PMID:9700157; IBA
- VPS5 (sorting nexin 1): contributes to, IMP PMID:9700157; IPI with VPS29, VPS35, VPS17 (has input VPS29; has input VPS35; has input VPS17) PMID:9700157
- VPS74 (Vps74p): enables, IBA

Further genes annotated to more specific terms (7):
APM3, APS1, APM2, APM4, APM1, APL3, APL4
